translation elongation factor activity (GO:0003746)
Danio rerio, FishEnrichr library GO Molecular Function 2018

Set type: genes annotated to a Gene Ontology molecular function

Genes (13):
- eef1a1a (eukaryotic translation elongation factor 1 alpha 1a)
- eef1a1b (eukaryotic translation elongation factor 1 alpha 1b)
- eef1a1l1 (eukaryotic translation elongation factor 1 alpha 1, like 1)
- eef1a2 (eukaryotic translation elongation factor 1 alpha 2)
- eefsec (eukaryotic elongation factor, selenocysteine-tRNA specific)
- gfm1 (G elongation factor, mitochondrial 1)
- gfm2 (GTP dependent ribosome recycling factor mitochondrial 2)
- gtpbp1 (GTP binding protein 1)
- gtpbp1l (GTP binding protein 1, like)
- gtpbp2b (GTP binding protein 2b)
- si:dkey-37o8
- tsfm (Ts translation elongation factor, mitochondrial)
- tufm (Tu translation elongation factor, mitochondrial)
